Organism: Danio rerio
Source: Alliance of Genome Resources disease annotations
Evidence codes: IEA electronic annotation

Associated genes (16):
- cited2 (Cbp/p300 interacting transactivator with ED-rich tail 2): implicated via orthology, IEA based on CITED2 (Hsa)
- gata4 (GATA binding protein 4): implicated via orthology, IEA based on GATA4 (Hsa)
- gata5 (GATA binding protein 5): implicated via orthology, IEA based on GATA5 (Hsa)
- gata6 (GATA binding protein 6): implicated via orthology, IEA based on GATA6 (Hsa)
- igf2a (insulin like growth factor 2a): marker via orthology, IEA based on IGF2 (Hsa)
- igf2b (insulin like growth factor 2b): marker via orthology, IEA based on IGF2 (Hsa)
- isl1a (ISL LIM homeobox 1a): implicated via orthology, IEA based on ISL1 (Hsa)
- isl1b (ISL LIM homeobox 1b): implicated via orthology, IEA based on ISL1 (Hsa)
- mmp9 (matrix metallopeptidase 9): implicated via orthology, IEA based on MMP9 (Hsa)
- nfatc1 (nuclear factor of activated T cells 1): implicated via orthology, IEA based on NFATC1 (Hsa)
- nkx2-5 (NK2 homeobox 5): implicated via orthology, IEA based on NKX2-5 (Hsa)
- nkx2.7 (NK2 transcription factor related 7): implicated via orthology, IEA based on NKX2-6 (Hsa)
- sall4 (spalt-like transcription factor 4): implicated via orthology, IEA based on SALL4 (Hsa)
- tbx1 (T-box transcription factor 1): implicated via orthology, IEA based on TBX1 (Hsa)
- tbx20 (T-box transcription factor 20): implicated via orthology, IEA based on TBX20 (Hsa)
- tcf21 (transcription factor 21): implicated via orthology, IEA based on TCF21 (Hsa)

Further genes annotated to more specific terms (38):
- bmp10 (bone morphogenetic protein 10)
- bmp4 (bone morphogenetic protein 4)
- ccn1 (cellular communication network factor 1)
- dnah5 (dynein, axonemal, heavy chain 5)
- dnah9l (dynein, axonemal, heavy polypeptide 9 like)
- dock1 (dedicator of cytokinesis 1)
- ece1 (endothelin converting enzyme 1)
- fgf8a (fibroblast growth factor 8a)
- fgf8b (fibroblast growth factor 8b)
- flt4 (fms related receptor tyrosine kinase 4)
- gja1a (gap junction protein alpha 1a)
- gja1b (gap junction protein alpha 1b)
- gja5a (gap junction protein, alpha 5a)
- gja5b (gap junction protein, alpha 5b)
- glyr1 (glyoxylate reductase 1 homolog (Arabidopsis))
- hey2 (hes related family bHLH transcription factor with YRPW motif 2)
- hira (histone cell cycle regulator a)
- ift172 (intraflagellar transport 172)
- invs (inversin)
- jag1a (jagged canonical Notch ligand 1a)
- jag1b (jagged canonical Notch ligand 1b)
- mks1 (MKS transition zone complex subunit 1)
- mthfd1a (methylenetetrahydrofolate dehydrogenase (NADP+ dependent) 1a, methenyltetrahydrofolate cyclohydrolase, formyltetrahydrofolate synthetase)
- mthfd1b (methylenetetrahydrofolate dehydrogenase (NADP+ dependent) 1b)
- mthfr (methylenetetrahydrofolate reductase (NAD(P)H))
- nr1d2a (nuclear receptor subfamily 1, group D, member 2a)
- nr1d2b (nuclear receptor subfamily 1, group D, member 2b)
- nrp1a (neuropilin 1a)
- nrp1b (neuropilin 1b)
- ntf3 (neurotrophin 3)
- phc1 (polyhomeotic homolog 1)
- popdc1 (popeye domain cAMP effector 1)
- ptpn11a (protein tyrosine phosphatase non-receptor type 11a)
- ptpn11b (protein tyrosine phosphatase non-receptor type 11b)
- si:dkey-233k19.3 (si:dkey-233k19.3)
- srcap (Snf2-related CREBBP activator protein)
- zfpm2a (zinc finger protein, FOG family member 2a)
- zfpm2b (zinc finger protein, FOG family member 2b)

Disease: ventricular septal defect
A heart septal defect characterized by an opening in the interventricular septum, causing a shunt between ventricles.
Identifier: DOID:1657
Synonyms: congenital ventricular septal defect; interventricular septal defect; intraventricular septal defect; intraventricular septal defects; ventricular heart septal defects; ventricular septal abnormality
Parent terms: is a heart septal defect
Child terms with annotated genes: atrioventricular septal defect (11); Floating-Harbor syndrome (1); double outlet right ventricle (3); tetralogy of Fallot (35)
